# OTX1 (orthodenticle homeobox 1)

Organism: Homo sapiens
Source: DoRothEA, low-confidence levels D and E
Confidence scale: A (highest, curated) to E (lowest, predicted from motifs or co-expression)

Confidence E, positive mode of regulation (485):
A2ML1, AASDH, ABCA8, ABCC9, ACACA, ACADL, ACTRT2, ACVR1C, ADAMTS18, ADAT1, ADH7, AFTPH, AGO1, AHCY, AIM2, AK9, ALX1, ANK1, ANKFY1, ANKRD24, ANO2, ANXA2R, AP3B2, APOC1, APP,
ARAF, ARFGEF1, ARHGAP20, ARHGEF15, ARID1A, ARL4D, ARMCX2, ASAH2B, ATP13A5, ATP2B1, ATP6V0A4, B3GNT5, BARX2, BATF, BEST1, BFSP1, BHLHE41, BIN1, BOC, BORCS5, BPIFB2, BRCC3, BRWD1, BZW1, C10orf95,
C12orf76, C3orf62, C5orf15, C6orf62, C9orf152, CA6, CABLES1, CABP2, CACNA2D4, CALU, CAPN13, CAPZA3, CARD8, CARS1, CBL, CBX3, CBX7, CBY1, CCDC59, CCDC82, CCPG1, CD1C, CDC42BPG, CDH10, CDK11A,
CEACAM6, CEBPZOS, CEMIP, CEP250, CEP57, CHD7, CHMP2A, CHRNA2, CIMIP1, CLCN4, CLDN23, CLIP4, CLTRN, CLVS1, CNIH4, COMMD3, COMMD3-BMI1, CRKL, CS, CSMD2, CSN3, CSPG5, CTBP2, CWH43, CXCR1,
CXCR2, DALRD3, DCAKD, DEFB123, DENND2A, DENND2D, DHX16, DIAPH3, DLL3, DMGDH, DNAJA4, DNAL4, DOK1, DPEP3, DROSHA, DUSP9, DZIP1L, E2F3, EED, EHHADH, EIF1, EIF3I, EIF5A2, ELF5, EMC3,
EMC9, EMILIN3, ENTPD4, EPHA2, ERBB3, ESRP1, EWSR1, EYA4, EZH2, F11R, FADS6, FAM169BP, FAM229A, FAM25A, FAM53C, FAM76B, FBXL5, FBXO17, FBXO25, FBXO4, FCHSD2, FDX2, FEN1, FEZF2, FGFR1OP2,
FIBCD1, FIG4, FLYWCH1, FMNL1, FNBP4, FOXE1, FOXJ1, FSD1L, FUT6, FYN, GABRA1, GAPVD1, GATC, GDE1, GDF5, GFM1, GGTLC1, GGTLC2, GJC1, GJD2, GLIS2, GNAI2, GNB5, GRP, GSKIP,
GSTA3, GTF2IRD1, GULP1, H3-4, H3C11, H3C6, H4C11, HBQ1, HLA-A, HLA-DRB5, HMGCL, HNRNPA2B1, HNRNPL, HOXB8, HRH1, HSD17B1, HSD17B14, HUNK, IER3, IFITM3, IFNA5, IFNW1, IGSF10, IK, IL12A,
IL36G, IL36RN, IL37, ILDR1, INTS13, INTS5, IQSEC1, IRF2BP1, IRGC, IRX5, JADE1, KANK2, KAT14, KCNF1, KCNJ2, KIAA0319, KIFC1, KLC2, KRT23, KRT82, KRTAP3-2, KRTAP5-3, KRTAP5-8, LAMA3, LCE1B,
LCE1D, LCE2D, LETM2, LIPM, LMNB1, LMO7DN, LOXL3, LRP4, LRRC37A, LRRC37A2, LRRC37A3, LRRC4C, LRRC72, LRTM1, LY6D, LYPD2, MAP3K7, MAP7D2, MAPKAPK2, MBD3L2, MDM2, MED13, MED28, MEF2C, METTL21A,
METTL4, METTL6, MICAL1, MICAL3, MKI67, MLLT3, MON2, MROH2A, MRPL22, MRPL33, MT1X, MTCL1, MTERF4, MTHFR, MTMR14, MTUS1, MUCL1, MXRA8, MYL11, MYLK, MYO1E, NAA40, NCSTN, NDC80, NDRG4,
NDUFAF3, NDUFAF5, NECTIN4, NEFL, NFRKB, NIFK, NIT1, NLRP6, NMT1, NPC1, NR2E1, NRN1, NSUN7, NTRK1, NUMA1, OPTN, OR2A5, OR2T10, OR6V1, OR9G4, OR9Q2, OSBPL9, OTOP3, OTOS, OTUD5,
OVOL2, PADI3, PALB2, PANK3, PARP9, PCARE, PDE11A, PDE1A, PDE4A, PDE5A, PET117, PGLYRP4, PGM2, PHF20, PIERCE2, PIK3R1, PIKFYVE, PIN4, PITPNM2, PKHD1, PLAC8L1, PLD6, PLK4, PLPP1, PLPP3,
PLPP4, PLS3, PMPCB, PMS1, POM121, POM121C, POMZP3, PPIC, PPP1R2C, PRAMEF7, PRAMEF8, PRELID2, PRICKLE1, PRKD3, PRKX, PRMT9, PROKR2, PROM1, PRPF38B, PSMA3, R3HDM1, RAB25, RAP1GAP, RCCD1, RDH11,
REM2, RHBDD3, ROBO3, RPGRIP1, RPL11, RPL32, RRAD, RRH, RTN4RL1, SAAL1, SACK1F, SAPCD2, SCAND3, SCFD2, SCNN1G, SEMA5B, SENP1, SEPTIN9, SERPINA6, SERPINB11, SERPINB5, SERPINB7, SH2D4B, SIRT6, SKAP2,
SKIL, SLC13A2, SLC22A16, SLC22A8, SLC25A31, SLC2A11, SLC35A4, SLC35F1, SLC4A11, SMS, SMTN, SNAPC5, SNRPF, SORBS1, SOX15, SOX21, SP2, SPAG6, SPATA17, SPMAP2, SPOPL, SPRR2B, SPTBN4, SSH1, ST3GAL1,
STPG1, STX2, SUGP1, SUN2, SYNE1, SYT10, TADA2A, TAF12, TAFA2, TBC1D5, TBR1, TCF7, TEX9, TFAP2C, TG, TGFA, TGFB1, THAP12, THAP5, TIMM22, TIPE1, TLK2, TM9SF2, TMBIM1, TMC5,
TMEM132D, TMEM258, TMEM9, TMPRSS11F, TNFRSF21, TNPO3, TNRC18, TNRC6A, TNS4, TOMM70, TOP6BL, TPM2, TPMT, TPPP2, TRAK1, TREML2, TRGC1, TRIM2, TRIM38, TRIM49B, TRIM51, TRMT44, TRPM1, TSPAN16, TSSK3,
TSTD1, TULP4, U2AF1, UBR4, UGT1A7, ULK1, UQCRC2, USP31, VAV3, VENTX, VOPP1, VPS9D1, WBP11, WIF1, WIPF2, ZBED11, ZBTB14, ZC2HC1A, ZC3H12A, ZCCHC3, ZNF124, ZNF136, ZNF205, ZNF276, ZNF34,
ZNF345, ZNF516, ZNF589, ZNF621, ZNF655, ZNF677, ZNF75A, ZNF77, ZNF790, ZXDA
